Organism: Homo sapiens
Source: miEAA, GO Annotations indirect mature

microRNAs (220):
hsa-let-7a-2-3p, hsa-let-7a-5p, hsa-let-7c-5p, hsa-let-7d-5p, hsa-let-7e-5p, hsa-let-7f-5p, hsa-let-7g-3p, hsa-miR-1-3p, hsa-miR-106a-5p, hsa-miR-106b-5p, hsa-miR-107, hsa-miR-1200, hsa-miR-1226-5p, hsa-miR-1227-3p, hsa-miR-1234-3p, hsa-miR-1236-3p, hsa-miR-124-3p, hsa-miR-125a-3p, hsa-miR-125a-5p, hsa-miR-125b-5p, hsa-miR-130a-5p, hsa-miR-130b-5p, hsa-miR-1323, hsa-miR-1324, hsa-miR-136-5p,
hsa-miR-141-5p, hsa-miR-142-3p, hsa-miR-146a-3p, hsa-miR-146a-5p, hsa-miR-146b-5p, hsa-miR-149-5p, hsa-miR-150-5p, hsa-miR-155-5p, hsa-miR-17-5p, hsa-miR-181a-5p, hsa-miR-183-3p, hsa-miR-186-3p, hsa-miR-186-5p, hsa-miR-18a-5p, hsa-miR-192-3p, hsa-miR-192-5p, hsa-miR-19a-3p, hsa-miR-19a-5p, hsa-miR-19b-3p, hsa-miR-200a-3p, hsa-miR-200b-3p, hsa-miR-200c-3p, hsa-miR-203a-3p, hsa-miR-20a-5p, hsa-miR-20b-5p,
hsa-miR-21-5p, hsa-miR-2114-3p, hsa-miR-215-5p, hsa-miR-216b-5p, hsa-miR-218-1-3p, hsa-miR-223-3p, hsa-miR-2278, hsa-miR-23a-3p, hsa-miR-23b-3p, hsa-miR-23c, hsa-miR-24-3p, hsa-miR-26a-5p, hsa-miR-26b-5p, hsa-miR-29a-3p, hsa-miR-29b-3p, hsa-miR-301a-5p, hsa-miR-301b-5p, hsa-miR-302a-3p, hsa-miR-302b-3p, hsa-miR-302c-3p, hsa-miR-302d-3p, hsa-miR-302e, hsa-miR-3126-5p, hsa-miR-3154, hsa-miR-3156-3p,
hsa-miR-3167, hsa-miR-3185, hsa-miR-3191-5p, hsa-miR-335-3p, hsa-miR-335-5p, hsa-miR-3609, hsa-miR-3616-5p, hsa-miR-3658, hsa-miR-365a-3p, hsa-miR-3662, hsa-miR-3679-3p, hsa-miR-3688-3p, hsa-miR-372-3p, hsa-miR-373-3p, hsa-miR-374a-5p, hsa-miR-378a-5p, hsa-miR-3921, hsa-miR-3934-5p, hsa-miR-412-3p, hsa-miR-4258, hsa-miR-4275, hsa-miR-429, hsa-miR-4301, hsa-miR-4312, hsa-miR-4324,
hsa-miR-4438, hsa-miR-4510, hsa-miR-451a, hsa-miR-4524b-3p, hsa-miR-455-3p, hsa-miR-455-5p, hsa-miR-4635, hsa-miR-4653-5p, hsa-miR-4659a-3p, hsa-miR-4659b-3p, hsa-miR-4667-3p, hsa-miR-4670-3p, hsa-miR-4682, hsa-miR-4698, hsa-miR-4709-3p, hsa-miR-4729, hsa-miR-4731-5p, hsa-miR-4753-3p, hsa-miR-4768-5p, hsa-miR-4777-5p, hsa-miR-4796-3p, hsa-miR-4797-5p, hsa-miR-486-5p, hsa-miR-491-3p, hsa-miR-5008-3p,
hsa-miR-500b-3p, hsa-miR-505-3p, hsa-miR-5093, hsa-miR-512-3p, hsa-miR-512-5p, hsa-miR-518d-5p, hsa-miR-518e-5p, hsa-miR-518f-5p, hsa-miR-519a-5p, hsa-miR-519b-5p, hsa-miR-519c-5p, hsa-miR-519d-3p, hsa-miR-520a-3p, hsa-miR-520b-3p, hsa-miR-520c-3p, hsa-miR-520c-5p, hsa-miR-520d-3p, hsa-miR-520e-3p, hsa-miR-520g-3p, hsa-miR-520g-5p, hsa-miR-520h, hsa-miR-522-5p, hsa-miR-523-5p, hsa-miR-526a-5p, hsa-miR-526b-3p,
hsa-miR-532-3p, hsa-miR-544b, hsa-miR-548ae-3p, hsa-miR-548ah-3p, hsa-miR-548ah-5p, hsa-miR-548aj-3p, hsa-miR-548am-3p, hsa-miR-548aq-3p, hsa-miR-548az-5p, hsa-miR-548j-3p, hsa-miR-548n, hsa-miR-548o-3p, hsa-miR-548t-5p, hsa-miR-548x-3p, hsa-miR-5582-3p, hsa-miR-5589-5p, hsa-miR-5692a, hsa-miR-5700, hsa-miR-573, hsa-miR-580-5p, hsa-miR-586, hsa-miR-607, hsa-miR-6127, hsa-miR-6129, hsa-miR-6130,
hsa-miR-6133, hsa-miR-619-5p, hsa-miR-627-3p, hsa-miR-640, hsa-miR-6506-5p, hsa-miR-6507-5p, hsa-miR-6516-5p, hsa-miR-6734-5p, hsa-miR-6737-3p, hsa-miR-6749-3p, hsa-miR-6750-5p, hsa-miR-6754-3p, hsa-miR-6757-5p, hsa-miR-6772-3p, hsa-miR-6778-3p, hsa-miR-6790-3p, hsa-miR-6795-3p, hsa-miR-6809-3p, hsa-miR-6821-3p, hsa-miR-6822-5p, hsa-miR-6823-3p, hsa-miR-6826-3p, hsa-miR-6833-3p, hsa-miR-6834-5p, hsa-miR-6837-3p,
hsa-miR-6844, hsa-miR-6849-3p, hsa-miR-6875-3p, hsa-miR-6875-5p, hsa-miR-6880-3p, hsa-miR-6887-3p, hsa-miR-6889-3p, hsa-miR-7107-5p, hsa-miR-7108-3p, hsa-miR-7151-3p, hsa-miR-7157-3p, hsa-miR-7515, hsa-miR-764, hsa-miR-8063, hsa-miR-876-5p, hsa-miR-9-3p, hsa-miR-9-5p, hsa-miR-93-3p, hsa-miR-93-5p, hsa-miR-98-5p

microRNA set: negative regulation of bone resorption (GO:0045779)
